Organism: Saccharomyces cerevisiae S288C
Source: Saccharomyces Genome Database phenotype annotations

Genes whose perturbation gives this phenotype (1):
- IRE1 (bifunctional endoribonuclease/protein kinase IRE1): null, classical genetics, 3-fold induction of Kar2p after treatment with DTT requires the IRE1 gene PMID:34067304

Phenotype: protein/peptide accumulation: decreased (L-1,4-dithiothreitol)
Parent terms: is a protein/peptide accumulation: decreased
